Set: Cutaneous sclerosis
Species: Homo sapiens
Database: Enrichr library Rare Diseases AutoRIF Gene Lists
Set type: genes associated with a disease
Resource: https://amp.pharm.mssm.edu/geneshot/

Genes (132):
ACE, ACR, ACTA2, ADAM12, ARC, BAD, BANK1, BAX, BCR, BLK, BLM, C3, C4B, CAD, CCL2, CCL4, CCN2, CD14, CD163, CD19, CD27, CD28, CD34, CD4, CD40,
CD52, CD68, CD69, CD99, CENPA, CENPB, CIC, COL1A2, CRP, CTAGE1, CXCL10, CXCL9, CXCR3, CXCR4, DR1, DROSHA, EGF, EXOSC10, F2, FAS, FBN1, FGF2, FLCN, FLI1, FOS,
FOXP3, HGF, HLA-B, HLA-DQB1, HLA-DRB1, HP, ICAM1, IFI16, IL10, IL13, IL13RA1, IL17C, IL2, IL21, IL21R, IL33, IL4, IL6, IRAK2, IRF5, ITCH, KIT, KL, KY, MAL,
MARCO, MBP, MEN1, MIF, MOG, MOK, MPO, MSC, MTOR, MUC1, NF1, NF2, NGF, NODAL, NPY, NSF, PAH, PALM, PCNA, PDGFB, PDGFRB, PGP, PKD1, PKD2, POLE,
POMC, PRKN, PTEN, PTGS2, PTPN22, RHO, SCT, SIGLEC1, SMAD2, SMAD3, SOD1, SRC, SSB, STAT3, STAT4, TGFB1, TGFB2, THBS1, TLE5, TLR2, TLR3, TLR4, TNF, TNFSF4, TOP1,
TOP2A, TSC1, TSC2, TTPA, VEGFA, VWF, XRCC6
